GO term: regulation of TOR signaling
Species: Xenopus tropicalis
Database: Gene Ontology annotations
Description: Any process that modulates the frequency, rate or extent of TOR signaling.
Identifier: GO:0032006
Synonyms: regulation of target of rapamycin signaling pathway; regulation of target of rapamycin signalling pathway; regulation of TOR signaling pathway; regulation of TOR signalling pathway
Parent terms: is a regulation of intracellular signal transduction
Regulates: regulates TOR signaling
Child terms with annotated genes: negative regulation of TOR signaling (28); positive regulation of TOR signaling (25); regulation of TORC1 signaling (38); regulation of TORC2 signaling (3)
Aspect: biological process
Evidence codes: IBA biological aspect of ancestor; IEA electronic annotation; ISS sequence or structural similarity

Genes annotated directly (3):
- fbxo9 (F-box protein 9): acts upstream of or within, ISS
- flcn (folliculin): acts upstream of or within, ISS
- lamtor3l (late endosomal/lysosomal adaptor, MAPK and MTOR activator 3 like): acts upstream of or within, IEA

Genes annotated directly: involved in, IBA (5):
- sack1d (scaffolding CK1 anchoring protein D)
- LOC116410562 (KICSTOR complex protein ITFG2-like)
- itfg2 (integrin alpha FG-GAP repeat containing 2)
- ros1 (ROS proto-oncogene 1, receptor tyrosine kinase)
- tmem127 (transmembrane protein 127)

Further genes annotated to more specific terms (50):
- prmt1 (protein arginine methyltransferase 1)
- tbk1 (TANK binding kinase 1)
- prex2 (phosphatidylinositol-3,4,5-trisphosphate-dependent Rac exchange factor 2)
- prex1 (phosphatidylinositol-3,4,5-trisphosphate-dependent Rac exchange factor 1)
- wac (WW domain containing adaptor with coiled-coil)
- LOC779549 (transmembrane protein 127)
- castor2 (cytosolic arginine sensor for mTORC1 subunit 2)
- akt1s1 (AKT1 substrate 1 (proline rich))
- lamtor5 (late endosomal/lysosomal adaptor, MAPK and MTOR activator 5)
- deptorl (DEP domain containing MTOR interacting protein like)
- rnf152 (ring finger protein 152)
- nprl3 (NPR3-like, GATOR1 complex subunit)
- lamtor1 (late endosomal/lysosomal adaptor, MAPK and MTOR activator 1)
- atxn3 (ataxin 3)
- otud5 (OTU deubiquitinase 5)
- ikbke (inhibitor of nuclear factor kappa B kinase subunit epsilon)
- stambpl1 (STAM binding protein like 1)
- sesn2 (sestrin 2)
- sh3bp4 (SH3-domain binding protein 4)
- gpr137c (G protein-coupled receptor 137C)
- LOC101733051 (tuberin-like)
- gsk3a (glycogen synthase kinase 3 alpha)
- rragc (Ras related GTP binding C)
- rragd (Ras related GTP binding D)
- tbc1d7 (TBC1 domain family member 7)
- rraga (Ras-related GTP binding A)
- ddit4 (DNA damage inducible transcript 4)
- mios (missing oocyte, meiosis regulator, homolog)
- seh1l (SEH1 like nucleoporin)
- wdr24 (WD repeat domain 24)
- castor1 (cytosolic arginine sensor for mTORC1 subunit 1)
- gpr137b (G protein-coupled receptor 137B)
- tsc1 (TSC complex subunit 1)
- kics2 (chromosome 12 open reading frame 66KICSTOR subunit 2)
- atm (ATM serine/threonine kinase)
- wdr59 (WD repeat domain 59)
- tsc2 (TSC complex subunit 2)
- nprl2 (NPR2 like, GATOR1 complex subunit)
- sesn1 (sestrin 1)
- gsk3b (glycogen synthase kinase 3 beta)
- sec13 (SEC13 homolog, nuclear pore and COPII coat complex component)
- lamtor4 (late endosomal/lysosomal adaptor, MAPK and MTOR activator 4)
- sesn3 (sestrin 3)
- minar1 (membrane integral NOTCH2 associated receptor 1)
- deptor (DEP domain containing MTOR interacting protein)
- lamtor2 (late endosomal/lysosomal adaptor, MAPK and MTOR activator 2)
- rheb (Ras homolog, mTORC1 binding)
- klhl22 (kelch like family member 22)
- samtor (S-adenosylmethionine sensor upstream of mTORC1)
- rhebl1 (RHEB like 1)
